GO term: lipoate biosynthetic process
Species: Xenopus tropicalis
Database: Gene Ontology annotations
Description: The chemical reactions and pathways resulting in the formation of lipoate, 1,2-dithiolane-3-pentanoate, the anion derived from lipoic acid.
Identifier: GO:0009107
Synonyms: lipoate anabolism; lipoate biosynthesis; lipoate formation; lipoate synthesis; lipoic acid anabolism; lipoic acid biosynthesis
Parent terms: is a fatty acid biosynthetic process; is a lipoate metabolic process; is a sulfur compound biosynthetic process
Aspect: biological process
Evidence codes: IBA biological aspect of ancestor; IEA electronic annotation

Genes annotated directly (1):
- lias (lipoic acid synthetase): acts upstream of or within, IEA | involved in, IBA
